Organism: Xenopus tropicalis
Source: Alliance of Genome Resources disease annotations
Evidence codes: IEA electronic annotation

Associated genes (57):
- adam9 (ADAM metallopeptidase domain 9): marker via orthology, IEA based on ADAM9 (Hsa)
- birc5 (baculoviral IAP repeat containing 5): implicated via orthology, IEA based on BIRC5 (Hsa) | marker via orthology, IEA based on BIRC5 (Hsa)
- ca9 (carbonic anhydrase IX): implicated via orthology, IEA based on CA9 (Hsa)
- cadm1 (cell adhesion molecule 1): marker via orthology, IEA based on CADM1 (Hsa)
- ccnd1 (cyclin D1): implicated via orthology, IEA based on CCND1 (Hsa)
- ccne1 (cyclin E1): marker via orthology, IEA based on CCNE1 (Hsa)
- ccng1 (cyclin G1): marker via orthology, IEA based on CCNG1 (Hsa)
- cd44 (CD44 molecule (IN blood group)): marker via orthology, IEA based on CD44 (Hsa)
- cdh1 (cadherin 1, type 1): implicated via orthology, IEA based on CDH1 (Hsa)
- cdh3 (cadherin 3): implicated via orthology, IEA based on CDH1 (Hsa)
- cdk2 (cyclin-dependent kinase 2): marker via orthology, IEA based on CDK2 (Hsa)
- cdk4 (cyclin-dependent kinase 4): marker via orthology, IEA based on CDK4 (Hsa) | implicated via orthology, IEA based on CDK4 (Hsa)
- cdkn1a (cyclin-dependent kinase inhibitor 1A): marker via orthology, IEA based on CDKN1A (Hsa)
- cdkn1b (cyclin-dependent kinase inhibitor 1B (p27, Kip1)): marker via orthology, IEA based on CDKN1B (Hsa)
- cdkn2b (cyclin-dependent kinase inhibitor 2B): implicated via orthology, IEA based on CDKN2A (Hsa) | marker via orthology, IEA based on CDKN2A (Hsa), CDKN2B (Hsa); IEA based on CDKN2A (Hsa)
- chek2 (checkpoint kinase 2): marker via orthology, IEA based on CHEK2 (Hsa)
- ctnna1 (catenin alpha 1): marker via orthology, IEA based on CTNNA1 (Hsa)
- ctnnb1 (catenin beta 1): marker via orthology, IEA based on CTNNB1 (Hsa)
- dnmt1 (DNA methyltransferase 1): marker via orthology, IEA based on DNMT1 (Hsa)
- egfr (epidermal growth factor receptor): marker via orthology, IEA based on EGFR (Hsa)
- erbb2 (erb-b2 receptor tyrosine kinase 2): marker via orthology, IEA based on ERBB2 (Hsa)
- erbb3 (erb-b2 receptor tyrosine kinase 3): marker via orthology, IEA based on ERBB3 (Hsa)
- erbb4 (erb-b2 receptor tyrosine kinase 4): marker via orthology, IEA based on ERBB4 (Hsa)
- fancf (FA complementation group F): implicated via orthology, IEA based on FANCF (Hsa)
- faslg (Fas ligand): marker via orthology, IEA based on FASLG (Hsa)
- fgfr2 (fibroblast growth factor receptor 2): marker via orthology, IEA based on FGFR2 (Hsa)
- fgfr3 (fibroblast growth factor receptor 3 (achondroplasia, thanatophoric dwarfism)): implicated via orthology, IEA based on FGFR3 (Hsa)
- fhit (fragile histidine triad): implicated via orthology, IEA based on FHIT (Hsa)
- hdac1 (histone deacetylase 1): marker via orthology, IEA based on HDAC1 (Hsa)
- hdac2 (histone deacetylase 2): marker via orthology, IEA based on HDAC2 (Hsa)
- hdac6 (histone deacetylase 6): marker via orthology, IEA based on HDAC6 (Hsa)
- hras (HRas proto-oncogene, GTPase): marker via orthology, IEA based on HRAS (Hsa)
- kdr (kinase insert domain receptor): marker via orthology, IEA based on KDR (Hsa)
- kdrl (kinase insert domain receptor like): marker via orthology, IEA based on FLT1 (Hsa)
- kras (KRAS proto-oncogene, GTPase): implicated via orthology, IEA based on KRAS (Hsa)
- mgp (matrix Gla protein): marker via orthology, IEA based on MGP (Hsa)
- mhc2-dab (major histocompatibility complex, class II, DA beta): implicated via orthology, IEA based on HLA-DRB1 (Hsa)
- mlh1 (mutL homolog 1): marker via orthology, IEA based on MLH1 (Hsa)
- mmp2 (matrix metallopeptidase 2): marker via orthology, IEA based on MMP2 (Hsa)
- msh2 (mutS homolog 2): marker via orthology, IEA based on MSH2 (Hsa)
- phb1 (prohibitin 1): marker via orthology, IEA based on PHB1 (Hsa)
- pten (phosphatase and tensin homolog): marker via orthology, IEA based on PTEN (Hsa)
- ptgs2 (prostaglandin-endoperoxide synthase 2): marker via orthology, IEA based on PTGS2 (Hsa)
- rela (RELA proto-oncogene, NF-kB subunit): marker via orthology, IEA based on RELA (Hsa)
- skp2 (S-phase kinase-associated protein 2, E3 ubiquitin protein ligase): implicated via orthology, IEA based on SKP2 (Hsa) | marker via orthology, IEA based on SKP2 (Hsa)
- st14 (suppression of tumorigenicity 14): marker via orthology, IEA based on ST14 (Hsa)
- stat3 (signal transducer and activator of transcription 3 gene 1): marker via orthology, IEA based on STAT3 (Hsa)
- stat3.2 (signal transducer and activator of transcription 3, gene 2): marker via orthology, IEA based on STAT3 (Hsa)
- tert (telomerase reverse transcriptase): marker via orthology, IEA based on TERT (Hsa)
- thrb (thyroid hormone receptor, beta): implicated via orthology, IEA based on THRB (Hsa)
- timp3 (TIMP metallopeptidase inhibitor 3): implicated via orthology, IEA based on TIMP3 (Hsa)
- top2a (DNA topoisomerase II alpha): marker via orthology, IEA based on TOP2A (Hsa)
- tp73 (tumor protein p73): marker via orthology, IEA based on TP73 (Hsa)
- tspan1 (tetraspanin 1): marker via orthology, IEA based on TSPAN1 (Hsa)
- vegfa (vascular endothelial growth factor A): marker via orthology, IEA based on VEGFA (Hsa)
- vegfb (vascular endothelial growth factor B): marker via orthology, IEA based on VEGFA (Hsa)
- xiap (X-linked inhibitor of apoptosis): marker via orthology, IEA based on XIAP (Hsa)

Further genes annotated to more specific terms (132):
- adar (adenosine deaminase, RNA-specific)
- apex1 (APEX nuclease (multifunctional DNA repair enzyme) 1)
- arc3 (amphibian RCA protein 3)
- bag1 (BAG cochaperone 1)
- bak1 (BCL2 antagonist/killer 1)
- bax (BCL2-associated X protein)
- bcl2 (B-cell CLL/lymphoma 2)
- bcl2l1 (BCL2 like 1)
- birc2 (baculoviral IAP repeat containing 2)
- brca1 (breast cancer 1)
- brip1 (BRCA1 interacting DNA helicase 1)
- bsg (basigin (Ok blood group))
- casp3.2 (caspase 3, gene 2)
- ccl20 (C-C motif chemokine ligand 20)
- ccl20.2 (C-C motif chemokine 20 gene 2)
- ccl20a (C-C motif chemokine 20)
- ccnb1 (cyclin B1)
- ccnb1.2 (cyclin B1 gene 2)
- cd274 (CD274 molecule)
- cd82 (CD82 molecule)
- cd9 (CD9 protein)
- cdc25a (cell division cycle 25A)
- cdc25c (cell division cycle 25C)
- cdh13 (cadherin 13)
- cdk1 (cyclin-dependent kinase 1)
- cib1 (calcium and integrin binding 1)
- csf1r (colony stimulating factor 1 receptor)
- ctla4 (cytotoxic T-lymphocyte associated protein 4)
- cxcr4 (C-X-C motif chemokine receptor 4)
- dlg1 (discs, large homolog 1)
- ebag9 (estrogen receptor binding site associated, antigen, 9)
- efemp2 (EGF containing fibulin extracellular matrix protein 2)
- erap1 (endoplasmic reticulum aminopeptidase 1)
- fanca (FA complementation group A)
- fgf7 (fibroblast growth factor 7)
- fos (FBJ murine osteosarcoma viral oncogene homolog)
- fosl1 (FOS-like antigen 1)
- foxp3 (forkhead box P3)
- gstm1 (glutathione S-transferase mu 1)
- gstt1 (glutathione S-transferase theta 1)
- hnrnpc (heterogeneous nuclear ribonucleoprotein C (C1/C2))
- hspa8 (heat shock protein family A (Hsp70) member 8)
- igf1r (insulin like growth factor 1 receptor)
- il10 (interleukin 10)
- il12b (interleukin 12B)
- il1b (interleukin 1 beta)
- il6 (interleukin 6)
- insr (insulin receptor)
- insrr (insulin receptor related receptor)
- kdm3a (lysine (K)-specific demethylase 3A)
- kmt2a (lysine methyltransferase 2A)
- kmt2e (lysine (K)-specific methyltransferase 2E)
- krasl (KRAS proto-oncogene, GTPase like)
- LOC100485927 (toll-like receptor 2 type-2)
- LOC100486059 (uncharacterized LOC100486059)
- LOC100486737 (NACHT, LRR and PYD domains-containing protein 4)
- LOC100491706 (NACHT, LRR and PYD domains-containing protein 14)
- LOC100493406 (NACHT, LRR and PYD domains-containing protein 12)
- LOC100494927 (serine protease inhibitor Kazal-type 1)
- LOC100495962 (toll-like receptor 8)
- LOC100496615 (sialic acid-binding lectin)
- LOC105946938 (interleukin-1 beta-like)
- LOC108644478 (NACHT, LRR and PYD domains-containing protein 14)
- LOC116406716 (transporter 2, ATP binding cassette subfamily B member)
- LOC116407943 (uncharacterized LOC116407943)
- LOC116408033 (interferon omega-1-like)
- map2k6 (mitogen-activated protein kinase kinase 6)
- mdc1 (mediator of DNA damage checkpoint 1)
- med4 (mediator complex subunit 4)
- mgmt (O-6-methylguanine-DNA methyltransferase)
- mhc1-uaa (major histocompatibility complex, class I, UA alpha chain)
- mhc1-uca (major histocompatibility complex, class 1, UC alpha chain)
- mmp1 (matrix metallopeptidase 1)
- mmp13l (matrix metallopeptidase 13 (collagenase 3) like)
- mthfr (methylenetetrahydrofolate reductase (NAD(P)H))
- mx1 (MX dynamin-like GTPase 1)
- myd88 (myeloid differentiation primary response 88)
- ndufs6 (NADH:ubiquinone oxidoreductase subunit S6)
- nlrp12 (NACHT, LRR and PYD domains-containing protein 12)
- nlrp3l (NACHT, LRR and PYD domains-containing protein 3 like)
- notch1 (notch 1 receptor)
- notch2 (notch 2)
- notch3 (notch 3)
- nras (neuroblastoma RAS viral (v-ras) oncogene homolog)
- pdcd1 (programmed cell death 1)
- pdpn (podoplanin)
- pgm3 (phosphoglucomutase 3)
- ptgs1 (prostaglandin-endoperoxide synthase 1)
- ptk2 (protein tyrosine kinase 2)
- ptpn11 (protein tyrosine phosphatase, non-receptor type 11)
- ptpn6 (protein tyrosine phosphatase non-receptor type 6)
- rassf1 (Ras association domain family member 1)
- rb1 (retinoblastoma 1)
- rhoh (ras homolog family member H)
- serpinf1 (serpin peptidase inhibitor, clade F (alpha-2 antiplasmin, pigment epithelium derived factor), member 1)
- sf3b4 (splicing factor 3b subunit 4)
- smad2 (SMAD family member 2)
- smad3 (SMAD family member 3)
- smad4 (SMAD family member 4)
- sos1 (SOS Ras/Rac guanine nucleotide exchange factor 1)
- spag5 (sperm associated antigen 5)
- sparc (secreted protein, acidic, cysteine-rich (osteonectin))
- srsf1 (serine/arginine-rich splicing factor 1)
- stk11 (serine/threonine kinase 11)
- tap1 (transporter 1, ATP-binding cassette, sub-family B (MDR/TAP))
- tap2 (transporter 2, ATP-binding cassette, sub-family B (MDR/TAP))
- tff3 (trefoil factor 3, gene 1)
- tgfb1 (transforming growth factor beta 1)
- timp2 (TIMP metallopeptidase inhibitor 2)
- timp4 (TIMP metallopeptidase inhibitor 4)
- tk1 (thymidine kinase 1)
- tlr2 (toll like receptor 2)
- tlr3 (toll like receptor 3)
- tlr7 (toll like receptor 7)
- tlr8 (toll like receptor 8)
- tlr9 (toll like receptor 9)
- tmbim6 (transmembrane BAX inhibitor motif containing 6)
- tmc6 (transmembrane channel like 6)
- tmc8 (transmembrane channel like 8)
- tnf (tumor necrosis factor)
- tnfrsf10b (tumor necrosis factor receptor superfamily member 10b)
- tnfrsf4 (TNF receptor superfamily member 4)
- tp53 (tumor protein p53)
- tp63 (tumor protein p63)
- tsg101 (tumor susceptibility 101)
- tymp (thymidine phosphorylase)
- ube3a (ubiquitin protein ligase E3A (human papilloma virus E6-associated protein, Angelman syndrome))
- XB5802829 (amphinase-4-like)
- xilr1 (Ig-like receptor 1)
- xilr2 (Ig-like receptor 2)
- xrcc1 (X-ray repair complementing defective repair in Chinese hamster cells 1)
- zfhx3 (zinc finger homeobox 3)

Disease: cervix disease
An uterine disease that is located in the cervix.
Identifier: DOID:2253
Synonyms: cervix diseases; uterine cervical disease; uterine cervical diseases
Parent terms: is a uterine disease
Child terms with annotated genes: Uterine Cervical Neoplasms (172)
